Organism: Rattus norvegicus
Source: Rat Genome Database disease ontology annotations
Evidence codes: ISO sequence orthology

Genes annotated directly (1):
- Qars1 (glutaminyl-tRNA synthetase 1): ISO from OMIM; ISO from ClinVar PMID:17576681

Disease: Progressive Microcephaly with Seizures and Cerebral and Cerebellar Atrophy
A severe autosomal recessive neurodevelopmental and neurodegenerative disorder with onset in the first days or months of life. (OMIM)
Identifier: DOID:9002795
Synonyms: DIFFUSE CEREBRAL AND CEREBELLAR ATROPHY - INTRACTABLE SEIZURES - PROGRESSIVE MICROCEPHALY SYNDROME; MICROCEPHALY, PROGRESSIVE, SEIZURES, AND CEREBRAL AND CEREBELLAR ATROPHY; MSCCA; QARS1-RELATED CONDITION
Parent terms: is a cerebellar hypoplasia; is a microcephaly; is a epilepsy; is a Atrophy
